Organism: Homo sapiens
Source: HGNC gene groups

Members (42):
DDX18 PINX1 ABT1 NAT10 DDX52 DHX8 BMS1 DDX47 NOP9 DDX49 EIF4A3 UTP20 UTP11 UTP25 NOP14 SETX DHX15 PDCD11 NOM1 DDX10 UTP23 DHX37 NOC4L NUCLEOLIN KRR1
BYSL WDR46 RACK1 UTP14C FCF1 UTP14A RSL1D1 ESF1 GPATCH2 UTP3 EMG1 DCAF13 WASHC1 RBM19 RCL1 NGDN LTV1

Further genes annotated to more specific terms (22):
- TBL3 (transducin beta like 3)
- WDR75 (WD repeat domain 75)
- WDR36 (WD repeat domain 36)
- FBL (fibrillarin rRNA 2'-O-methyltransferase)
- UTP6
- SNU13 (small nuclear ribonucleoprotein 13)
- NOP56 (NOP56 ribonucleoprotein)
- IMP4 (IMP U3 small nucleolar ribonucleoprotein 4)
- WDR43 (WD repeat domain 43)
- PWP2
- UTP18
- IMP3 (IMP U3 small nucleolar ribonucleoprotein 3)
- RRP7A (ribosomal RNA processing 7 homolog A)
- HEATR1 (HEAT repeat containing 1)
- NOL6 (nucleolar protein 6)
- UTP4
- NOL11 (nucleolar protein 11)
- WDR3 (WD repeat domain 3)
- MPHOSPH10 (M-phase phosphoprotein 10)
- UTP15
- RRP9 (ribosomal RNA processing 9, U3 small nucleolar RNA binding protein)
- NOP58 (NOP58 ribonucleoprotein)

Gene group: SSU processome
The small subunit (SSU) processome is a large ribonucleoprotein (RNP) in eukaryotes required for the assembly of the SSU of the ribosome as well as for the maturation of the 18S rRNA. References: PMID:21318072.
Identifier: HGNC group 1484
Parent terms: subgroup of Ribosomal biogenesis factors
Child terms with annotated genes: UTPb subcomplex (6); UTPa subcomplex (6); U3 small nucleolar ribonucleoprotein (5); MPP10 subcomplex (3); UTPc subcomplex (2)
